# GO0030117 membrane coat

Organism: Homo sapiens
Source: miEAA, miRWalk GO mature

microRNAs (21):
hsa-miR-1-3p, hsa-miR-101-3p, hsa-miR-103a-3p, hsa-miR-10a-5p, hsa-miR-15b-5p, hsa-miR-16-5p, hsa-miR-18a-3p, hsa-miR-18a-5p, hsa-miR-19b-3p, hsa-miR-20a-5p, hsa-miR-214-3p, hsa-miR-218-5p, hsa-miR-221-3p, hsa-miR-32-5p, hsa-miR-335-5p, hsa-miR-421, hsa-miR-425-5p, hsa-miR-484, hsa-miR-615-3p, hsa-miR-744-5p, hsa-miR-92a-3p
